# Nr1h2 (nuclear receptor subfamily 1, group H, member 2)

Organism: Mus musculus
Source: DoRothEA
Confidence scale: A (highest, curated) to E (lowest, predicted from motifs or co-expression)

Confidence C, positive mode of regulation (13):
Eif1, Ncor2, Pparg, Dnajb12, Cdc42ep4, Abcg1, Bhlhe40, Mnt, Tbc1d1, Srebf1, Fasn, Sqstm1, Abca1
